Set: optic vein
Species: Danio rerio
Database: FishEnrichr library Phenotype GeneRIF Predicted zscore
Set type: genes predicted for the term from their co-expression with genes already linked to it

Genes (58):
acvrl1 amotl2a aqp1a.1 aqp8a.1 bmp10 cdh5 cldn5a cmlc1 cnn2 crip2 dusp6 ednraa efnb2b egfl7 ehd1b ephb4b erg esama etsrp fam53b flt1 flt4 frem1b gata5 gpc4
heg1 hey2 hmox1a id1 jam2a jam3b kdr kdrl lyve1b mcamb msna mvp myo1cb notch1b nppa nrarpa pard6gb plod1a ponzr1 rap1b rock2a sele snx5 sox18 sox7
stab2 tek tie1 tmem88a trpv4 tspan36 wls ybx1
